Organism: Mus musculus
Source: MSigDB 2026.2.Mm, GO biological process

Members (23):
Tmem44, Slc38a9, Slc7a6, Slc25a29, Slc38a4, Slc25a2, Slc7a9, Slc7a3, Cln3, Slc22a2, Arg2, Slc47a2, Arg1, Slc7a2, Slc47a1, Agt, Slc11a1, Slc7a1, AU018091, Slc15a4, Slc25a15, Slc7a7, Slc66a1

Gene list: GOBP_BASIC_AMINO_ACID_TRANSMEMBRANE_TRANSPORT
basic amino acid transmembrane transport
Exact source: GO:1990822
